MYEF2
Homo sapiens, Enrichr library huMAP

Set type: proteins that physically interact with the named protein or belong to its complex
Resource: http://proteincomplexes.org/

Genes (15):
RPF2 REXO4 DKC1 TENT4B RBM28 EBNA1BP2 HERC5 PES1 ZC3HAV1 CCDC137 FYTTD1 ZNF771 DHX30 MYBBP1A DDX27
